Organism: Homo sapiens
Source: CellMarker 2.0
Tissue: Peripheral blood
Condition: normal

Marker genes (5):
- MS4A1 (membrane spanning 4-domains A1): reported as CD20; experiment (PMID 34594342)
- IgGκ: experiment (PMID 34594342)
- CD27 (CD27 molecule): experiment (PMID 34594342)
- IgGΛ: experiment (PMID 34594342)
- CD19 (CD19 molecule): experiment (PMID 34594342)

Cell type: Class switched memory B IgGκ cell, Peripheral blood
Papers: Differential DNA Damage Response of Peripheral Blood Lymphocyte Populations. Frontiers in immunology 2021 (PMID 34594342)
